Organism: Caenorhabditis elegans
Source: WormBase anatomy annotations

Genes expressed here (27):
- mocs-1 (Molybdenum cofactor sulfurase): WBPaper00053424 | enriched, WBPaper00065841
- F52E1.2 (C-type lectin domain-containing protein): WBPaper00038107 | enriched, WBPaper00049489
- aakg-4 (CBS domain-containing protein): WBPaper00044832
- hmit-1.3 (Proton myo-inositol cotransporter hmit-1.3): WBPaper00038529 | enriched, WBPaper00065841
- cutl-21 (ZP domain-containing protein): enriched, WBPaper00049489; WBPaper00061340; WBPaper00065841
- exc-1 (IRG-type G domain-containing protein): WBPaper00049851; WBPaper00060140
- sma-1 (Spectrin beta chain): WBPaper00066745
- vap-1 (SCP domain-containing protein): WBPaper00049489 | enriched, WBPaper00049489
- trxr-1 (Thioredoxin reductase 1;thioredoxin-disulfide reductase): WBPaper00037973
- igdb-2 (Ig-like and fibronectin type-III domain-containing protein 2): WBPaper00052900
- tba-9 (Tubulin alpha chain): WBPaper00036195
- K02E11.4 (DUF4150 domain-containing protein;TransThyretin-Related family domain;uncharacterized protein): WBPaper00049489 | enriched, WBPaper00049489
- R11D1.3 (DUF19 domain-containing protein): WBPaper00049489 | enriched, WBPaper00049489
- hmit-1.2 (Proton myo-inositol cotransporter hmit-1.2): WBPaper00038529 | enriched, WBPaper00049489
- aipr-1 (AIP/AIPL N-terminal FKBP-type PPIase domain-containing protein): WBPaper00053330
- F25H8.21 (ncRNA): WBPaper00053777
- srx-12 (G-protein coupled receptors family 1 profile domain-containing protein): WBPaper00053510
- pros-1 (Homeobox protein prospero homolog 1): WBPaper00049489; WBPaper00049809 | enriched, WBPaper00049489; WBPaper00061340; WBPaper00065841
- exc-4 (Chloride intracellular channel exc-4): WBPaper00006263
- spig-9 (Minor capsid protein): WBPaper00032317 | enriched, WBPaper00049489; WBPaper00065841
- unc-23 (BAG domain-containing protein): WBPaper00066745
- kcc-3 (Amino acid permease;Potassium/chloride cotransporter 3): WBPaper00048669; WBPaper00049423 | enriched, WBPaper00049489; WBPaper00065841
- syg-1 (Ig-like domain-containing protein;Synaptogenesis protein syg-1): WBPaper00060641
- bgnt-1.1 (I-beta-1,3-N-acetylglucosaminyltransferase): WBPaper00049968 | enriched, WBPaper00049489
- ZK856.7 (uncharacterized protein): enriched, WBPaper00049489; WBPaper00061340; WBPaper00065841
- lit-1 (Serine/threonine kinase NLK): WBPaper00040113 | enriched, WBPaper00061340
- tbb-4 (Tubulin beta-4 chain): WBPaper00036195

Genes expressed here: WBPaper00032317 | enriched, WBPaper00049489 (4):
- F11C7.2 (ShKT domain-containing protein)
- spig-11 (DUF19 domain-containing protein)
- F16F9.3 (EF-hand domain-containing protein)
- fig-1 (C6 domain-containing protein;ShKT domain-containing protein)

Genes expressed here: enriched, WBPaper00049489 (524):
abf-3, acp-3, acs-3, aip-1, alg-3, arrd-12, atf-8, B0024.15, B0025.5, B0218.7, B0222.11, B0261.6, B0379.2, B0478.3, B0496.11, B0554.4, BE10.5, best-13, bli-1, bli-2, bli-6, btb-18, C01B10.7, C01G10.1, C01G12.13,
C01G12.3, C03G6.17, C04E6.5, C04F12.16, C05B5.12, C05B5.2, C06E4.3, C06E4.8, C07G3.8, C08D8.1, C08F11.1, C10C6.3, C12D5.10, C12D5.9, C15B12.4, C15C6.2, C15H11.1, C17D12.5, C17E4.1, C17F4.3, C18A11.1, C18B10.6, C18B2.2, C18D1.2, C18E9.8,
C25E10.11, C25E10.13, C25E10.16, C27A2.12, C27A7.3, C27A7.8, C31H5.1, C32A9.1, C32E8.4, C33F10.1, C33F10.11, C34D4.3, C36E6.8, C36F7.5, C36H8.1, C38C10.3, C38C3.3, C45B11.2, C46E10.1, C46F11.5, C47A4.3, C47A4.5, C47E12.14, C47E12.9, C48E7.7,
C50H11.17, C54F6.6, C55B7.10, C55C2.4, C56E10.3, cec-2, ceh-37, cest-32, cest-34, cest-35.1, cfh-1, chst-1, clec-117, clec-119, clec-153, clec-164, clec-184, clec-185, clec-197, clec-198, clec-199, clec-223, clec-224, clec-99, clp-6,
cnc-9, col-120, col-122, col-138, col-175, col-38, col-49, col-63, col-71, col-72, col-79, cyp-13A11, cyp-33C2, cyp-33C4, cyp-33D1, cyp-36A1, dao-4, dhs-15, dlhd-1, E01G4.6, E03H4.8, exc-12, F07C6.3, F08G12.11, F08H9.2,
F10C2.7, F10E9.2, F11A5.17, F11C7.6, F11C7.7, F11D5.1, F11E6.10, F11G11.14, F14H3.6, F15D3.9, F15H9.1, F16C3.4, F17E9.5, F19C6.2, F19F10.3, F20A1.6, F21C10.11, F21C10.13, F21G4.3, F21H7.5, F22D6.15, F22E5.11, F22E5.12, F22E5.7, F23B12.1,
F23C8.7, F25D1.5, F25H5.2, F25H5.8, F26A1.8, F26C11.1, F26D2.10, F26F2.13, F27C1.1, F27C1.3, F28E10.4, F31D5.7, F33D11.7, F35B12.9, F35C11.7, F35H8.1, F36A4.1, F36D1.4, F36H1.3, F36H12.10, F37C12.18, F37C4.8, F38B2.6, F38H4.4, F40F8.4,
F40G12.4, F40G12.5, F40G12.6, F41D3.6, F42A9.3, F42C5.3, F47D12.7, F49D11.14, F49E12.7, F52E1.3, F52F12.8, F52H3.6, F53H4.2, F54B8.4, F54F7.3, F54H5.5, F55D12.6, F56A11.6, F56D6.18, F56D6.19, F56D6.20, F56D6.22, F57C12.2, F57E7.2, F57E7.4,
F58A4.1, F58A6.9, F58E6.5, F59A7.2, F59A7.5, F59D12.3, far-8, fbxc-36, fmo-2, frm-8, fut-4, gcy-27, gei-18, gipc-2, gpap-1, grd-2, grif-1, gskl-2, gst-12, gst-23, gst-33, gst-5, gst-9, gur-5, H01M10.2,
H04M03.3, H09G03.1, H38K22.7, hhat-1, ins-32, irg-2, irld-14, irld-16, irld-65, K01A6.5, K01A6.8, K02D10.8, K02E11.3, K02E11.5, K02E11.6, K02E11.7, K02E11.9, K03B4.8, K03B4.9, K06A4.10, K06B4.15, K07E3.9, K07F5.17, K07F5.6, K07H8.7,
K08E7.4, K08F4.5, K09C6.9, K09H11.4, K10G6.5, K11H3.2, K12H6.10, klp-6, M01B2.12, M02B1.4, M03A1.8, M03F8.5, M03F8.7, M05B5.1, M05D6.3, M60.7, marc-2, math-1, msd-2, msd-4, msp-10, msp-113, msp-142, msp-152, msp-19,
msp-3, msp-31, msp-33, msp-36, msp-38, msp-40, msp-45, msp-49, msp-50, msp-51, msp-59, msp-63, msp-64, msp-65, msp-74, msp-76, msp-77, msp-78, msp-81, msrp-2, msrp-3, nas-31, nas-32, nep-15, nhr-158,
nhr-198, nhr-233, nhr-67, nlp-119, nspa-5, nspa-8, nspd-1, nspd-10, nspd-2, nspd-3, nspd-5, nspd-6, nsph-2, nsph-3.2, nsph-4.2, nsph-4.3, nssp-41, nssp-49, nta-1, oac-10, oac-16, oac-7, oac-8, oac-9, parg-2,
peel-1, perm-2, pitr-4, pps-1, pst-1, R02F2.5, R04B3.3, R05H5.4, R06A10.1, R07A4.4, R08E5.4, R09E10.2, R13A5.15, R13D7.2, R13H4.6, R148.7, rabr-2, rga-1, rol-1, rrf-2, scl-17, scl-3, scrm-6, sdz-35, slcr-46.2,
smex-1, snf-10, snf-5, spch-1, spch-2, spch-3, spig-10, spig-3, spig-4, spig-5, spig-6, spig-7, spp-19, sra-34, srd-15, srg-20, srh-32, srh-75, srlf-14, srlf-24, srlf-28, srlf-3, srlf-32, srp-6, srsx-14,
srt-55, srz-38, ssp-10, ssp-19, ssp-31, ssp-33, ssp-9, ssq-1, ssq-2, ssq-4, sss-1, str-151, T02B11.4, T02B11.9, T05C1.3, T05F1.5, T05H4.15, T06A10.106, T07G12.2, T08G3.11, T08H10.3, T09B4.3, T10B11.4, T10H4.13, T10H4.4,
T11B7.5, T13C5.2, T15H9.5, T16G1.7, T19H12.3, T22D1.5, T22F3.7, T23B3.6, T23E1.1, T24A6.20, T24A6.7, T24E12.6, T25B9.11, T25E12.16, T27E7.3, tag-209, tes-1, tor-1, tor-2, tre-5, ttr-14, ttr-45, ttx-1, twk-6, ugt-24,
ugt-29, ugt-31, ugt-45, ule-4, vep-2, vit-2, vpat-1, W03D8.5, W03F9.9, W04G3.10, W05F2.7, W06A11.1, W06F12.3, W08E3.4, wht-3, Y116A8C.23, Y2H9A.6, Y32G9A.5, Y38H6A.3, Y38H8A.2, Y38H8A.4, Y39E4B.13, Y39G10AR.16, Y39H10A.1, Y41E3.19,
Y42G9A.2, Y42H9AR.2, Y45F10B.3, Y45G5AM.3, Y46G5A.22, Y47D9A.3, Y47D9A.4, Y47G6A.26, Y47G7B.2, Y47H10A.5, Y48G1BL.7, Y49E10.10, Y49F6B.12, Y49F6B.8, Y50E8A.2, Y51A2B.9, Y51H7C.1, Y51H7C.13, Y53C10A.10, Y53F4B.20, Y53F4B.24, Y54G2A.10, Y54G2A.15, Y54G2A.32, Y54G2A.44,
Y57A10B.7, Y57G11C.23, Y57G11C.31, Y57G11C.38, Y58A7A.3, Y59H11AM.4, Y65B4A.9, Y66D12A.3, Y67A10A.11, Y69A2AR.22, Y69A2AR.23, Y69H2.1, Y69H2.10, Y71G12B.3, Y71G12B.30, Y73B6A.3, Y73B6BL.37, Y73C8C.4, Y73F8A.12, Y73F8A.14, Y73F8A.20, Y75B8A.23, Y79H2A.12, Y95B8A.4, ZC239.5,
ZC250.5, ZK105.11, ZK105.12, ZK105.13, ZK105.5, ZK105.6, ZK1248.20, ZK218.4, ZK262.4, ZK353.4, ZK354.6, ZK418.7, ZK470.14, ZK512.10, ZK596.2, ZK666.2, ZK673.1, ZK849.6, ZK858.8, ZK892.3, ZK930.4, ZK938.1, ZK938.10, ZK945.6

Genes expressed here: enriched, WBPaper00049489; WBPaper00061340 (4):
- Y38H6A.5 (Activin_recp domain-containing protein;UPAR/Ly6 domain-containing protein)
- F36A2.10 (DNA-binding protein)
- clc-2 (Clc-like protein 2)
- F52C9.5 (uncharacterized protein)

Genes expressed here: enriched, WBPaper00049489; WBPaper00065841 (54):
C25E10.8, glct-6, nex-3, K01A6.4, pho-12, pitr-3, C25E10.5, F31D5.2, Y23H5B.3, gst-10, dhs-26, pho-6, Y57G7A.1, R11D1.13, nspg-1, W03C9.6, scl-5, T16H12.9, R05A10.2, F59E11.2, gst-28, C25E10.4, rom-2, Y26E6A.3, txt-17,
K11E4.1, Y69H2.3, F53F4.1, ZK669.5, cutl-11, pugs-1, spig-1, K09B3.1, T05A1.5, B0285.6, srr-1, K01A6.7, R05A10.3, srh-296, C54F6.12, R09H10.1, dbd-7, F26F12.5, R05A10.4, ttr-43, svct-1, ZK563.2, W07G4.8, glam-1, R09E12.9,
T25B9.12, C43G2.3, mfsd-13.2, F26F2.1

Genes expressed here: enriched, WBPaper00061340 (284):
aat-3, acl-11, aff-1, aqp-2, aqp-6, atn-1, B0198.3, B0228.1, B0353.1, B0395.3, bah-1, bam-2, bed-3, blmp-1, C01G10.15, C01G10.4, C02F12.8, C05B5.4, C05D9.4, C06E7.4, C07A9.13, C07A9.5, C07G1.15, C09F12.2, C11H1.7,
C13G3.1, C14A4.13, C14H10.2, C17G1.5, C24H10.3, C29E4.15, C29F7.3, C32B5.18, C32B5.6, C33D9.13, C33D9.6, C34C12.6, C46H3.2, C47F8.1, C54D10.10, cal-5, cdh-1, cdh-3, ced-6, ceh-30, ceh-31, ceh-43, ceh-8, cepr-104.2, chdp-1,
chtl-1, clc-5, clc-7, clc-8, clec-266, clp-10, coh-1, col-150, col-98, cpg-20, cpn-1, crb-1, cutl-16, cutl-20, cutl-23, cutl-24, cutl-28, cutl-29, cutl-3, cutl-9, cyk-1, cyp-33A1, cyp-43A1, D1046.16, dap-1,
ddo-3, dep-1, dhs-27, dis-3, dlg-1, dpy-10, dre-1, egl-1, egl-18, egl-26, egl-38, elt-6, ethe-1, exc-7, F07C6.4, F13A2.10, F13E9.11, F15B9.11, F21A3.3, F21D5.9, F21G4.1, F23F1.4, F32D1.3, F34H10.3, F35D2.3,
F48C5.2, F48G7.4, F49C5.12, F49F1.7, F53A10.2, F53A2.1, F56C11.5, F56C4.1, F57F5.3, F58H1.5, F59B2.8, F59E11.7, F59F5.7, fah-1, fbxb-101, fbxb-2, fbxb-56, fbxb-7, fbxc-40, fbxo-11.2, fhod-1, fkb-7, fkh-6, flp-15, gadr-5,
gcy-22, gfi-2, glam-5, gln-6, gly-6, gpx-3, gpx-5, gtnt-51, hbl-1, hhat-2, hil-7, hlh-16, hmbx-1, hmr-1, hot-6, hrg-1, hst-3.1, idpp-15, ifbp-1, igcm-1, igcm-3, K02E10.6, K08E5.5, K12G11.6, kel-8,
kup-1, kvs-2, lat-1, let-413, lgl-1, lim-7, lin-26, lin-33, lin-42, lir-1, lpr-3, lpr-6, lron-11, M01H9.5, mab-20, mab-31, magi-1, magu-2, magu-3, mdss-1, mec-8, meg-4, memo-1, mes-1, mex-3,
mls-2, msa-1, mua-3, myrf-1, nape-2, ncx-3, ndg-4, nhr-11, nhr-154, nhr-221, nhr-23, nhr-25, nhr-35, nlg-1, nrf-6, nrfl-1, nssp-35, ntl-2.2, pac-1, par-1, par-3, pdi-2, peb-1, phlp-2, prkl-1,
ptr-15, ptr-22, ptr-9, R03H10.2, R05D3.9, R05G6.10, R07D5.2, R09A8.5, R11G1.2, R11G1.7, R12C12.5, ral-1, ras-1, rig-4, sax-3, scly-1, set-15, set-20, shn-1, skat-1, skpo-3, skr-21, slt-1, sox-2, spi-1,
spig-17, spp-24, spr-1, srlf-31, srx-76, sssh-1, sym-2, T01D3.3, T02E1.8, T02G5.14, T03D8.6, T04F8.9, T04G9.4, T07A5.1, T09B9.1, T10B10.8, T19A6.1, T23B3.2, T23F11.4, ten-1, tol-1, tth-1, txbp-3, ugt-50, ugt-59,
uig-1, unc-129, unc-39, vab-1, vab-3, vav-1, ver-3, W03G11.4, W04A8.4, W08A12.3, wrk-1, Y105C5A.1268, Y105E8A.1, Y110A2AL.4, Y11D7A.3, Y22D7AL.6, Y37A1A.4, Y40A1A.3, Y41D4A.3, Y43F4A.1, Y50D7A.10, Y50E8A.1, Y51A2A.16, Y51A2D.21, Y52B11A.12,
Y52B11A.20, Y65A5A.1, Y71A12B.15, ZC443.4, zig-10, zig-8, ZK512.1, zmp-5, ztf-29

Genes expressed here: enriched, WBPaper00061340; WBPaper00065841 (6):
- C48B4.13 (uncharacterized protein)
- inx-12 (Innexin-12)
- inx-13 (Innexin)
- inx-5 (Innexin-5)
- nsy-4 (Clc-like protein)
- ZC449.5 (Proteoglycan 4)

Genes expressed here: enriched, WBPaper00065841 (133):
acp-7, add-2, axl-1, B0252.3, B0334.13, B0410.3, B0454.6, BE10.4, bus-28, C05B5.16, C06A12.19, C07A9.12, C09G9.5, C32D5.7, C35C5.9, C42D8.1, C45E5.1, C48E7.1, C54D10.9, C54F6.20, C56C10.6, chil-2, col-68, col-69, ctsa-3.2,
cyp-29A2, dbd-14, dhsl-4, dur-1, egas-3, exc-15, F14F9.8, F17H10.2, F23F1.6, F28H1.4, F32D8.7, F46G11.2, F47E1.4, F52E1.5, F53E10.1, F56A4.3, F58A3.3, fbxa-155, fbxa-192, fbxa-193, fshr-1, fut-6, gcp-2.2, gegf-1, glt-1,
grh-1, gst-21, gst-32, gst-35, gst-36, H01G02.1, H05C05.4, H14N18.4, ham-2, hex-2, hsp-43, K09G1.1, K11G9.5, kin-9, lact-2, lgc-21, lgc-27, lron-14, mab-3, mab-7, marg-1, mlt-3, nas-13, nas-7, nas-8,
nhr-7, nhx-9, nlp-16, otpl-2, paqr-3, pnp-1, pqn-35, pqn-83, ptr-6, pugs-10, R01H10.4, R02F11.9, R05D7.7, R07E3.7, R08A2.5, R10D12.1, R10F2.6, rdy-2, scav-5, snf-3, spi-4, spig-18, spig-8, spp-31, srd-54,
srg-49, srh-210, srh-31, sru-27, str-7, swt-1, swt-2, T02B11.6, T04C12.11, T04F3.1, T05A7.1, T05A7.7, T07D10.10, T11F9.22, T13C2.2, T25F10.3, tbc-19, thn-8, timp-1, tofu-2, ttr-15, ttr-17, ttr-18, ugt-19, ugt-55,
vha-5, vps-41, W05B10.4, W09G12.10, Y113G7B.15, Y47D7A.11, Y57G7A.11, zipt-2.1

Further genes annotated to more specific terms (275):
abf-2, AC3.5, acd-1, alh-10, anp-1, ant-1.4, B0244.16, B0303.11, B0361.9, best-18, bigr-1, bus-24, C01A2.2, C01C10.2, C02F5.14, C02G6.3, C04A11.1, C05D12.1, C08H9.15, C09D4.1, C11G10.1, C12D12.3, C30F12.5, C34B2.11, C34C6.3,
C34D1.4, C34F11.8, C35D6.4, C39E9.8, C45G7.13, C46H11.7, C49A9.9, C50F4.10, C50F4.8, C54G4.2, C54G4.3, C55A6.4, cah-4, catp-1, ced-7, cest-24, che-12, che-14, cka-1, clc-11, clec-96, clh-1, cnc-10, col-137, col-187,
col-46, cpg-22, cutl-12, cutl-6, cyp-13A3, cyp-13A5, D2030.12, D2092.8, dab-1, daf-6, dbd-17, dhs-2, dhs-20, dpf-2, dpy-31, dyf-4, ent-7, exc-14, F02C12.1, F08G2.8, F10E9.12, F11E6.8, F12E12.12, F13H10.6, F20G2.1,
F20G2.2, F21A9.1, F32A5.4, F36F2.7, F40E3.5, F41D3.9, F44B9.10, F44D12.2, F44E2.10, F44F4.3, F45E4.5, F46C3.2, F46C3.6, F47B8.13, F47B8.8, F49C12.12, F53B3.5, F53H4.3, F55A11.7, F55H12.4, F58D5.2, F59A7.11, F59D12.2, faah-1, fbxb-118,
fezf-1, fmo-4, frpr-6, fut-8, gad-3, ges-1, gldi-7, glt-5, gmap-2, gpa-12, grl-12, grl-28, H12D21.6, H14N18.2, haao-1, hlh-29, hrg-14, hum-4, ifa-1, ifa-4, ifb-1, K01A2.5, K02B12.6, K04B12.2, K08B5.1,
K09H9.5, K09H9.8, K11D9.3, K11H12.7, klo-1, lact-6, lad-2, lbp-7, lec-2, lim-8, lin-46, lin-48, lips-15, lpr-1, M03E7.2, M110.8, M176.5, madf-1, mam-8, mfsc-1, mltn-13, mrp-2, nac-2, nas-11, nas-30,
ncx-2, nhr-153, nhr-173, nhr-204, nhr-31, nhr-44, nhr-53, nhr-56, nkb-3, nmrk-1, npr-42, nprt-1, nra-1, nsph-1.2, nssp-65, nsy-7, oac-59, oat-1, pezo-1, pho-7, pitr-2, pqn-16, pqn-74, ptr-11, ptr-12,
ptr-8, qua-1, R01B10.3, R03A10.5, R06C1.4, R07B7.6, R09H10.7, R10H1.1, R11D1.4, rbm-22, rft-1, rig-3, rips-1, skpo-1, sma-5, spig-13, sra-39, srap-1, srd-10, sre-14, sre-16, srh-270, srh-46, srlf-1, srlf-15,
srr-4, srsx-34, srt-7, srx-58, str-176, str-66, str-94, syx-2, T01C8.2, T05C1.1, T08B1.4, T16G1.2, T19C3.2, T19D12.2, T20F5.4, T25E12.14, T26C5.3, T28C12.15, T28C12.2, tag-196, toh-1, ttbk-8.1, ttr-20, ttr-51, ttr-53,
twk-25, twk-33, twk-34, txt-11, tyr-2, ugt-2, ugt-52, ugt-8, unc-71, unc-73, vem-1, vha-10, vha-11, vha-12, vha-13, vha-17, vha-19, vha-2, vha-8, vha-9, W01A8.6, W01C9.1, wrt-5, xdh-1, Y105C5A.25,
Y105C5A.8, Y105C5B.5, Y105E8B.9, Y15E3A.4, Y18H1A.9, Y32G9B.1, Y39B6A.30, Y39E4B.5, Y41G9A.5, Y42A5A.3, Y46H3C.7, Y47D7A.13, Y48G9A.7, Y51H7C.12, Y55B1BL.1, Y56A3A.6, Y57E12AR.1, Y71G12B.31, Y7A9A.1, Y87G2A.16, zipt-16, zipt-2.2, ZK1055.7, ZK909.3, ztf-16

Structure: amphid sheath cell
sheath cell of amphid sensillum.
Identifier: WBbt:0006754
Parent terms: is a neuronal sheath cell
Child terms with annotated genes: AMshR (316); AMshL (571)
